Organism: Saccharomyces cerevisiae S288C
Source: Alliance of Genome Resources disease annotations
Evidence codes: ISS sequence or structural similarity

Associated genes (1):
- PHO8 (alkaline phosphatase PHO8): implicated, ISS based on ALPL (Hsa) PMID:25860149

Further genes annotated to more specific terms (1):
FIG4

Disease: cleidocranial dysplasia
An osteochondrodysplasia that has material basis in mutations in the RUNX2 gene which results in undeveloped or absent located in clavicle along with delayed closing of fontanels in the located in skull.
Identifier: DOID:13994
Synonyms: CCD; CLCD1; cleidocranial digital dysostoses; cleidocranial digital dysostosis; cleidocranial dysostoses; cleidocranial dysostosis
Parent terms: is a autosomal dominant disease; is a osteochondrodysplasia; is a Craniofacial Abnormalities
Child terms with annotated genes: Yunis-Varon syndrome (1)
